# Deafness X-linked 2

Organism: Homo sapiens
Source: Enrichr library Rare Diseases AutoRIF ARCHS4 Predictions
Set type: genes associated with a disease
Resource: https://amp.pharm.mssm.edu/geneshot/

Genes (200):
GANAB, MINK1, SNX33, ESRRA, AGPAT3, UPF1, TNS3, H6PD, MPRIP, SLC39A7, NHERF2, FHL1, ZBTB47, RAB11FIP5, MRAS, SMG5, TNS2, SRCAP, BCAR1, NFIX, TEF, CARM1, NDST1, MCAM, TRIP10,
CTNNA1, MEGF8, ZC3H7B, KIF1C, SLC4A2, GSN, HDLBP, TESK1, TAOK2, INPPL1, GTF3C1, ACO1, DVL1, P4HB, GPD1, MFN2, HSPB8, KANK2, INF2, SORBS1, NOMO2, PC, DAB2IP, MAST2, JPH2,
AKT1S1, PXDC1, AKT1, TMBIM1, CD151, PRKACA, SUPT6H, ARHGEF11, NID1, ATP2A2, PLXNB2, FAM168B, PCYT2, OGDH, DUSP3, FZD4, SORT1, EPB41L2, ARHGEF17, PDE4DIP, NUCB1, SEC61A1, ATN1, SETD7, ARHGAP35,
ABLIM3, SDF4, NCOR2, BOK, CNOT12, GIPC1, MGAT4B, GRINA, ITGA7, TEAD1, SVIL, SNTA1, LRP1, TNS1, GPR107, BLTP2, KIFC3, MAP4, ADIPOR2, ZNF664, LRP5, PGM1, GBF1, CLPTM1, SPTBN1,
ZHX3, CTIF, CD81, ITGB5, NOP9, ZNF768, NOMO1, ALDH4A1, GPD1L, PLEKHM2, STBD1, DLST, ATP1A1, SLC41A1, CDC42BPB, SLC27A4, RAD23B, CTNND1, ZDHHC5, CEP170B, SHB, RRBP1, NFIC, HSPB6, ACTN4,
CDC42EP1, COL4A2, KIF13A, AKAP1, CERS2, TOM1L2, ILRUN, MYO1C, CENPB, ARHGEF37, BTBD6, SERPINF1, PTPA, NACC2, TSPAN9, ATRN, EIF4G1, TBC1D9B, PHKA1, SLC12A4, LDHD, INTS1, ZCCHC24, SPR, TJP2,
ANKRD52, ZNF358, ANO6, SASH1, CRAT, CLUH, SMTN, SCAF1, SLC9A1, ADCY6, PRRC2A, ERF, JCAD, SYNPO, GYS1, PTPRM, PVR, RANGAP1, DCAF6, ACO2, CRTAP, LAMB2, COBL, SH3PXD2A, ABL1,
PPP1R12C, ACADVL, SAMD4A, FYCO1, TMEM63B, ATG9A, DAG1, PTPN23, BCL2L2, AC013461.1, EPAS1, KDELR1, RETSAT, CSRP1, SLC20A2, STEAP3, PACSIN3, CAPNS1, CDK16, NFE2L1, WFS1, FGFRL1, LIMS2, TJP1, SORBS3
